Organism: Mus musculus
Source: Gene Ontology annotations
Aspect: biological process
Evidence codes: IBA biological aspect of ancestor; IDA direct assay; IEA electronic annotation; IGI genetic interaction; IMP mutant phenotype; ISO sequence orthology; ISS sequence or structural similarity

Genes annotated directly (25):
- Actn4 (actinin alpha 4): involved in, ISS; ISO
- Aldh1a2 (aldehyde dehydrogenase family 1, subfamily A2): acts upstream of or within, IMP PMID:15739227; IGI with Dnah11 PMID:15889094; IMP PMID:15889094; IMP PMID:16806149; 2 more
- Crkl (Crk like proto-oncogene, adaptor protein): acts upstream of or within, IMP PMID:25565927
- Cyp26a1 (cytochrome P450, family 26, subfamily a, polypeptide 1): acts upstream of or within, IGI with Cyp26c1 PMID:17067568
- Cyp26b1 (cytochrome P450, family 26, subfamily b, polypeptide 1): acts upstream of or within, IDA PMID:15030763; IDA PMID:16554478 | involved in, IMP PMID:18816858
- Esrrg (estrogen-related receptor gamma): involved in, IEA
- Greb1l (growth regulation by estrogen in breast cancer-like): acts upstream of or within, IMP PMID:37852253
- Kmt2e (lysine (K)-specific methyltransferase 2E): involved in, ISS
- Ncoa3 (nuclear receptor coactivator 3): acts upstream of or within, ISO | involved in, ISO
- Nr1h2 (nuclear receptor subfamily 1, group H, member 2): involved in, ISO
- Pml (promyelocytic leukemia): acts upstream of or within, IMP PMID:9488655
- Pparg (peroxisome proliferator activated receptor gamma): involved in, IDA PMID:16239304
- Ptf1a (pancreas specific transcription factor, 1a): involved in, IDA PMID:11318877
- Rara: acts upstream of or within, ISO | involved in, IEA; IBA; ISO
- Rarb: involved in, IEA; IBA
- Rarg: acts upstream of or within, IMP PMID:8388780 | involved in, IEA; IBA; ISO
- Rxra (retinoid X receptor alpha): acts upstream of or within, IDA PMID:1312497; IMP PMID:23775127; ISO | involved in, IDA PMID:1312497; IBA; IEA; ISO
- Rxrb (retinoid X receptor beta): involved in, IBA; IEA | acts upstream of or within, IDA PMID:1312497
- Rxrg (retinoid X receptor gamma): acts upstream of or within, IDA PMID:1312497 | involved in, IBA; IEA
- Snw1 (SNW domain containing 1): involved in, ISS; ISO
- Tbx1 (T-box 1): involved in, IMP PMID:18816858
- Thra (thyroid hormone receptor alpha): involved in, IBA
- Thrb (thyroid hormone receptor beta): involved in, IBA
- Ubr5 (ubiquitin protein ligase E3 component n-recognin 5): acts upstream of or within, ISO
- Vdr (vitamin D (1,25-dihydroxyvitamin D3) receptor): involved in, IEA; ISO

Complexes and other annotated entities (1):
- RXRalpha-RXRalpha retinoic acid receptor complex: involved in, IDA PMID:1312497

GO term: retinoic acid receptor signaling pathway
A nuclear receptor-mediated signaling pathway initiated by a retinoic acid binding to an intracellular receptor of the nuclear receptor protein family, and ending with regulation of a downstream cellular process, e.g. transcription.
Identifier: GO:0048384
Synonyms: nuclear receptor-mediated retinoic acid signaling pathway; RAR signaling pathway; retinoic acid receptor signalling pathway
Parent terms: is a hormone-mediated signaling pathway; is a nuclear receptor-mediated signaling pathway
